Organism: Homo sapiens
Source: miEAA, NPInter mature

microRNAs (8):
- hsa-miR-146b-5p
- hsa-miR-4782-5p
- hsa-miR-6088
- hsa-miR-143-3p
- hsa-miR-4770
- hsa-miR-106a-3p
- hsa-miR-7153-5p
- hsa-miR-146a-3p

microRNA set: RP11-685N10.1
